Organism: Danio rerio
Source: Alliance of Genome Resources disease annotations
Evidence codes: IEA electronic annotation; TAS traceable author statement

Associated genes (1):
- cln8 (CLN8 transmembrane ER and ERGIC protein): implicated, TAS (irc2) PMID:39791756 | implicated via orthology, IEA based on CLN8 (Hsa)

Disease: neuronal ceroid lipofuscinosis 8
A neuronal ceroid lipofuscinosis that is characterized by a late infantile onset of symptoms (seizures or motor impairment followed by mental regression, myoclonus, speech impairment, loss of vision, and personality disorders) and a mixed combination of 'granular,' 'curvilinear,' and 'fingerprint' profile lipopigment patterns and has material basis in homozygous or compound heterozygous mutation in the CLN8 gene on chromosome 8p23.
Identifier: DOID:0110723
Synonyms: CLN8
Parent terms: is a autosomal recessive disease; is a neuronal ceroid lipofuscinosis
